Cardiomyopathy (part 1 of 2)
Homo sapiens, Harmonizome dataset DISEASES Text-mining Gene-Disease Association Evidence Scores 2025

A group of diseases in which the dominant feature is the involvement of the CARDIAC MUSCLE itself. Cardiomyopathies are classified according to their predominant pathophysiological features (DILATED CARDIOMYOPATHY; HYPERTROPHIC CARDIOMYOPATHY; RESTRICTIVE CARDIOMYOPATHY) or their etiological/pathological factors (CARDIOMYOPATHY, ALCOHOLIC; ENDOCARDIAL FIBROELASTOSIS).. A disease of the heart muscle or myocardium proper. Cardiomyopathies may be classified as either primary or secondary, on the basis of etiology, or on the pathophysiology of the lesion: hypertrophic, dilated, or restrictive. (Experimental Factor Ontology, EFO_0000318)

Set type: disease
Association: gene-disease associations from automated text-mining of biomedical literature
Measurement: association by text-mining

Genes (3307):
KCNH2, MYBPC3, SCN5A, MYH14, MYH7, KCNQ1, NPPB, TNNI3, TTN, TNNT2, PKP2, MYH6, RYR2, ACE, KCNE1, LMNA, NPPA, AGT, KCNJ2, DSG2, TPM1, IL6, DSP, RBM20, ACTC1,
MYL2, CRP, ACE2, CKM, KCNE2, CKMT2, CKB, CKMT1B, REN, TNF, CACNA1C, MYL3, IL1B, DSC2, CSRP3, TMEM43, FLNC, DMD, GJA1, KCNA3, TGFB1, CD4, ACTN2, IFNG, DNAH8,
CAV3, CD8A, TTR, MYBPC2, GATA4, PRKAG2, CALM3, IL10, BAG3, ADRB1, HCN4, TCAP, CASQ2, JUP, AKT1, GAPDH, SGCD, RYR1, LDB3, ALB, JPH2, INS, NR3C2, CCL2, ANK2,
EDN1, MMEL1, ATP2A2, CALML6, CALML4, CALML3, CALML5, CTLA4, DSC3, TRDN, GPT, SNTA1, KCND3, EMD, AKAP9, GLA, PRKACA, PRKACG, TBX5, PRKACB, SCN4B, IL1A, IL17A, TLR4, NKX2-5,
CD274, GJA5, CD68, MTOR, MYOZ2, AGTR1, FXN, LAMP2, PPARGC1A, PDCD1, FN1, PIK3CG, CASP3, MYPN, IL2, PIK3CB, IL18, PIK3CD, KCNA5, PIK3CA, SCN1B, CCN2, TBX20, NOS1AP, KCNE3,
MB, PTPN11, IL4, LGALS3, PIK3C2A, ICAM1, NOS3, SCN4A, MYL7, CXCL8, F3, IGF1, ACTB, MMP9, MME, BCL2, VCAM1, CYCS, KCNJ5, ALPK3, KCND2, MAPK3, SCN3B, MFN2, CALM2,
PPARG, PXDN, PXDNL, STAT3, OBSCN, ADRB2, PTPRC, VCL, TMPRSS2, SIRT1, IFNB1, ANKRD1, SLC8A1, NLRP3, NFKB1, PPARA, CXCL10, PRKG1, SRF, TP53, NEXN, KCNA4, KCNIP2, CTNNB1, LMOD2,
MEF2C, DNM1L, TNNI1, VWF, CXADR, IFNA1, ACTA1, CTNNA3, FKBP1B, CASP1, POSTN, MYOT, GPD1L, JUN, CYBB, NEBL, TIMP1, GSK3B, MMP2, HIF1A, APOE, ABCC9, CACNB2, NAV1, HAND2,
SLC5A2, COL3A1, F2, KCNE5, MYL4, TNNI3K, ALMS1, TGFB3, SCN10A, MYOCD, CCL3, TLR3, HSPB7, GLS2, GLS, COL1A1, MYD88, TLR2, SMAD3, UTRN, KCNJ8, CSF2, CACNA1S, GDF15, DTNA,
ITGAM, HMOX1, SCN2B, BAX, SMAD2, CAV1, MPO, HSPA4, NOX4, MFN1, CAMK2D, CACNA2D1, TMOD1, BECN1, CSF3, PECAM1, TFAM, DAG1, FGF2, FBN1, CRYAB, FOXP3, MYOM1, SOD2, SYNE1,
SOS1, ISL1, SYNE2, PDLIM3, CCL5, CCR2, MYC, ELN, IL13, KNG1, FPGT-TNNI3K, MYOZ1, SLC25A4, SIRT3, KCNJ11, RHOA, IFIH1, MYH7B, NEB, SCARB2, CD80, CD36, SERPINE1, SGCA, SHOC2,
TRIM63, TMOD4, SPEG, SRC, TLR9, FABP3, KLF4, IL5, MEF2A, IRF3, KCNQ2, GJC1, MAP2K1, KCNJ12, CD86, PLN, TPM2, ADIPOQ, EGFR, DYSF, CD28, SCARB1, SCN1A, CYP3A4, FURIN,
GPT2, SLN, PINK1, ERBB2, TLR7, RANGRF, ACADVL, TXN, VDAC1, CALM1, SLC2A4, CTF1, DNAJC19, FHL1, SGCG, GPX3, MYLK2, SUN1, ILK, STAT1, CDH17, TRPM4, CD34, PIK3C3, SPP1,
IL7, CACNA1D, PRL, LMNB1, CDH2, COL1A2, HMGB1, DES, MGAM, SCO2, FOXO3, KCNJ4, BNIP3, FHL2, MYL1, GPX2, MYOD1, TMEM70, LRRC10, LEP, GPX7, MCU, FIS1, KIT, GCG,
TMOD2, SI, FKTN, MYBPC1, GPX6, NFE2L2, GPX8, PLEC, GPX5, PRF1, HSPB6, SELE, NFKBIA, SYNPO2L, HDAC9, GRK2, KCNB1, LDLR, XDH, ATG5, PPIF, DICER1, PDCD1LG2, FKRP, ACAD9,
MYL12A, KCNQ4, CXCL12, HSPA5, APLN, MYL9, TMOD3, IL33, CCR5, CYP2D6, PDGFRA, FLNA, EGF, PDK4, BMP10, KCNJ3, TLN1, HSP90AA1, DNTT, JAK2, TECRL, PTEN, PRKCA, CASQ1, ACTA2,
FCGR3A, AKAP1, HEY2, MTO1, NRG1, FCGR3B, BMP4, CASP9, MYOM2, CTSL, CPT2, CXCL9, NFATC4, DPP4, SELP, SQSTM1, LOX, HSP90AB1, CAPN3, FGF10, FGF8, SUN2, CCL4, PPIG, CALR3,
TRIM21, TRAF6, FGF7, GTPBP3, FGF9, CREB1, FGF5, PDE5A, FGF16, PTGS2, LAMA2, FGF17, FOXO1, ITPR1, FGF4, TNFRSF1A, TLN2, IFNA2, ERBB4, MAF, AVP, HMGCR, FGF20, CXCR4, MSTN,
ACTN1, KCNH1, ARRB2, SCN8A, GNAQ, FGF18, TNNT1, KCNA2, FGF6, KDR, SOX2, CD40, FGF3, FGF22, CXCL1, MFF, FOS, SDHA, CD163, FBXO32, PF4, HRC, SLC22A5, CLCN1, H3C12,
FIP1L1, H3-4, H3C13, H3-5, PCSK9, NOS2, AGK, ENG, TGFB2, H3-3B, GATAD1, ANXA5, CORIN, PPARGC1B, AKAP6, BCL2L1, SURF1, NRAP, SCN2A, ZMPSTE24, ITPR3, HDAC4, MMP1, KCNE4, APOB,
ULK1, ANK3, GZMB, ADAM17, PRKD1, MAVS, MAPK8, ADM, ITGAX, LMNB2, NOS1, BRAF, CGAS, LMOD3, COX4I1, COX15, MAPK14, TBX18, INSR, CD19, KCNQ3, ANKRD2, FASLG, IL22, POU5F1,
NPR1, ATG7, MYH11, MMP3, MRC1, CASP8, MYLK3, CTSD, ACO2, IL1R1, HSPA8, MYH2, OPA1, FUNDC1, THY1, SMAD9, HSPB1, STRIT1, RBM24, GLB1, APOA1, OXT, PPARD, CDH5, SORBS2,
LZTR1, TIMP2, PITX2, ARRB1, UNC45B, TNNC1, NFATC3, LAX1, MYOM3, CD44, EYA4, CAMK2G, CTRL, POMC, RNF207, COX10, HADHA, CMYA5, CTSS, ESR1, LAG3, TREX1, AGTR2, ESRRA, ITGB1BP2,
GATA6, SMAD7, CS, EPO, EDNRA, ITGB1, ATF6, EIF2AK2, HSPB8, HRAS, CD40LG, AARS2, HAVCR2, TLR8, CAVIN4, CMA1, NOTCH1, ACADM, TGFBR1, HGF, ERVW-1, IRAK1, PLG, TNNI2, DOLK,
MYOG, GSDMD, SGCB, RPS6KB1, LAMA4, IRF7, CD55, BSG, IFNA17, PLAT, TIMP4, CAV2, SCO1, TFEB, CAVIN1, PDGFRB, TBX21, MAP3K5, ELAC2, TNNT3, CYP2C19, KEAP1, TBX3, ATP4A, MESP1,
SCN9A, YME1L1, IFNA6, LCN2, OMA1, ATP2A1, KCNC1, SLMAP, TBL1X, HSPB3, DLG1, ACTN3, TRPC3, IFNA5, ATP12A, PDLIM5, CD69, SSPN, IL15, ENTPD2, TFRC, IFNA4, TRIM54, CELF1, THBS1,
MBNL1, ACO1, EGR1, CAPZA2, IFNA13, DROSHA, PRKD3, IFNA14, UCP3, MAP1LC3B, GATA5, IFNA10, FGF13, HADHB, IFNA7, XIRP1, BSCL2, KCNA1, IFNA8, GBE1, IFNA16, IFNA21, JAK1, CAMK4, PRKN,
FLNB, PRDM16, PRTN3, IL33R, TMPO, MYL12B, SMYD1, CALR, CAPZA1, KRAS, CTSB, HSPB2, COA6, CXCR3, PRKD2, CPT1B, CYP2C9, STUB1, TBK1, ALDH2, MAPK1, NCF1, FHOD3, TAC1, TGFBR2,
SCN3A, IL6R, UCP2, ARG1, LEMD3, NOX1, SMAD4, GFAP, CAPN1, THBD, THBS4, CDC42, NANOG, LMOD1, TPM3, TRPC6, KCNQ5, STIM1, MED13, MYH3, MYH1, ERVFRD-1, TAGLN, EIF2AK3, C3,
SLC2A1, ERV3-1, RCAN1, CST3, TNNC2, CYP11B2, CFL2, ALDH7A1, IRS1, RYR3, SOD1, P2RY12, ADCY6, CANX, DMPK, SYNM, SELL, RAPGEF3, JPH1, CFTR, PTH, GAA, MUTYH, GRK5, ASPH,
KCNN2, LPL, SLC25A3, NPPC, TXNIP, MAP2K2, KLHL24, HPRT1, GLP1R, STRN, TJP1, IKBKB, APP, LGALS4, NT5E, IL1RN, TIMP3, SLC25A20, ABCC8, IDO1, APLNR, SLC9A1, SOCS1, MAP1A, NDUFV2,
PKP4, MAPK7, CACNA1G, SRXN1, GSN, KCNK3, FGF21, PPP1CB, ADRB3, XBP1, IRX4, TRIM55, B2M, COQ9, EP300, NMRK2, ACTG1, GSR, SH2D3A, MYL6, SCN11A, KCNJ18, CYP1A2, GPX4, SDHB,
TOMM20, TXNRD2, MRTFA, HDAC1, ACSL1, IL9, MIEF2, ADCY5, MLYCD, NFATC1, TCF21, HDAC2, BNIP3L, SERPINC1, TOP2B, NDUFB8, RAPGEF4, DNM2, PLEKHM2, KLF15, CCND1, CCL11, PKM, MAPT, S100A1,
TPM4, ATG12, HSPD1, NEDD4L, ERN1, DDIT3, SOCS3, DUOX1, LAMP1, IGF1R, ICOS, LUM, BANF1, CCL7, NCAM1, POLG, MYLK, LEMD2, AGER, SPRED1, COX6B1, HFE, TXN2, AGPAT2, TBX1,
MRPS22, CHRM3, FLT1, RELA, HDAC5, CD38, MUSK, NRAS, KCNN3, SUMO1, IL3, TRPC1, RIPK1, KLF2, GOT2, ADRA1A, EIF4G1, IRF1, DGCR8, BMP2, CACNA1H, IFNAR1, MRPL44, ITGB2, STK11,
CX3CR1, PNPLA2, BIN1, AGRN, ANK1, TEAD1, TNFRSF10A, UQCRC2, TRIM72, ATP2B4, PYGM, COQ2, CCK, MRAS, ABCA1, RETNLB, ISG15, HSPA9, ATP5F1A, HSPA1B, MAOA, TEK, RBFOX2, PGF, AIM2,
HP, NDUFS4, PARP1, CYBA, NDUFAF1, PPP3CB, SOS2, RPTOR, POPDC2, BGN, PDSS2, NUP155, RPL3L, SGK1, BMPR2, SYNPO2, MMP8, AKAP13, CD276, JAG1, SMARCA4, CDKN2A, HLA-DRB1, GABARAPL1, CCR7,
THBS2, NAMPT, ANO5, PLEK, PKP1, TMSB4X, CXCL2, COX4I2, PF4V1, AGL, HAMP, BDNF, DENR, KCNH6, SIRT6, CACNA1A, ANKRD23, COL4A5, HLA-B, COPS8, COL6A1, MMUT, BCL2L11, AKAP5, CX3CL1,
H2BC21, HLA-A, MRTFB, FCGR2A, HSP90B1, MYF6, PPP3CA, BRCA1, SIRT5, HNF4A, NDUFS2, FKBP1A, TSFM, MBNL2, KRT76, SMARCD3, RASA1, MAPK12, ATAD3A, POTEF, FGF12, PYGB, SCIN, PCNA, HBEGF,
PDE3A, CFL1, PPP2R5A, RIPK3, AGO2, MAPK11, NCF2, NPR3, ANGPT1, MX1, NF1, RETN, CTNS, COA5, ACADL, CD27, MIEF1, OXCT1, NDUFS1, CSF1, OAS1, HOPX, ATPAF2, GATA3, IGF2,
OLR1, TRPV4, CXCL11, SDHC, ECHS1, VASP, DPM3, ABL1, MICU1, FXYD1, CD63, NDUFA9, DUOX2, SLCO6A1, PTK2, IMMT, PLEK2, ITGA2B, ADAMTS13, COX17, ITGB3, MAP2K3, MYH4, PDE4D, SSB,
ETFDH, SLC8B1, TRMU, RBFOX1, UCP1, COQ4, PSEN2, NQO1, ADRA1B, XIRP2, GABARAPL2, PGM1, DHX58, ANGPT2, SERPINA1, TRIM8, COX5A, ATM, TLR1, IRX5, GYS1, LIF, PDCD4, JPH4, MAP3K7,
CPT1C, SNCA, TRPV2, FCGR1A, ESR2, MAOB, CHRM2, IL2RA, NGF, FSTL1, CCR1, SST, DCN, RABIF, MMP13, MYO6, FHOD1, HDAC3, DARS2, SREBF1, KCNMA1, PHC3, MMP14, IL37, PTX3,
ROCK1, COL6A2, PHB2, NDUFV1, RAG1, CDKN1A, NRF1, WNT5A, MIF, COX6A2, NTRK1, XPO5, CEBPD, REL, MEF2D, PPP1R1A, TNFRSF9, FABP4, C4A, CDK1, PPP1CA, CDH1, PAX7, FGF23, AKAP7,
MYH10, FGFR1, IDH2, CHUK, MCAT, VTN, ZFPM2, MLKL, MMP12, SLC27A1, SMAD6, STAT6, WT1, TSPO, SPRY1, APAF1, PFKM, PHGDH, ESRRG, DPP6, FGF1, LIN28A, CACNB1, ITGA7, MAP1S,
MAPK13, KAT2B, ZYX, ITPR2, TRPV1, LTBP4, MTM1, SPARC, NR3C1, FAS, RPS5, CEBPB, TMC6, TMEM11, S100A4, TBX2, ATF3, TNFRSF4, SLC25A6, MYH8, EDNRB, TWNK, ITGAL, MYF5, SPTBN4,
PXN, RAC2, AR, LYVE1, CPT1A, HTT, YAP1, NELFA, IFIT1, IRX1, NNT, ATP5F1E, MAP1B, NBR1, PSEN1, CCND2, COQ8A, CACNA2D2, KCNMB1, ADRA1D, MDM2, DNMT3A, ACTN4, ELANE, BMP7,
AKT2, DNMT1, LATS1, IL11, OSM, ITPKC, COL5A1, CLU, PCCB, SYNE4, KCNH7, EEF2, CACNA1E, CAPN2, TXNRD1, CTRB1, PPIA, LBR, SELENON, TNFSF12, CD209, KITLG, TIGIT, MAS1L, MBNL3,
CD52, CTRB2, OGN, ADRA2C, ECE1, PSMB8, H6PD, KCNK2, EPRS1, POMT1, ADAR, IL7R, MTFP1, HLA-DQB1, KCNJ1, NRP1, STAT5B, CSN3, MT1E, CAST, HBB, TSC2, CCL20, SIRT2, COL6A3,
EIF4EBP1, LONP1, LCLAT1, TNFRSF1B, GZMA, STAT5A, ELAVL1, FCGR2B, POMT2, KCNJ14, KCNN4, TYK2, MYBPHL, ABCB8, PYGL, VEGFB, VCP, ATG14, NDUFS3, RUNX2, CNBP, SDC1, LDHA, LCK, PLIN1,
SAA1, NEDD4, CYP2E1, DUSP1, EIF4E, PDSS1, SH2D3C, GJB2, POLRMT, G6PD, LTF, TG, CD81, RNASE3, KL, HDAC6, COQ6, ALK, TH, MECP2, IKBKG, CCR3, NFS1, FBXL4, RNASE2,
CHD7, UQCRFS1, IRF9, SEMA3A, NPY, RRAS, DSG1, CD46, TOMM70, GABARAP, SP1, PCCA, TRIM32, RHEB, CILP, SPI1, IL17RA, ADA, BDH1, SDHD, IDO2, VARS2, COX14, FYN, NR4A1,
ATF4, EPAS1, ETS1, STAT4, PGK1, ACHE, LY96, MMP7, PGAM5, ADORA2A, OPTN, LEPR, IFNL1, RAG2, EIF2S1, ATG13, NOD2, COQ8B, ARG2, RNASEL, IRAK4, SIRT7, CASZ1, KCNK1, F2R,
CD9, LTBP2, TAB2, NUP153, CXCR2, SYNC, CASR, MICU2, PRDX3, CSF1R, DNAJB1, NDUFS8, HLA-DQA1, TFB2M, DNAJB6, CCRL2, DKK1, BANF2, NPR2, VDAC2, CTCF, PRKCE, PROM1, TOR1AIP1, IL17F,
GHRL, PDE4A, MCL1, EZH2, HLA-C, RPL32, SLC5A1, TLR5, GRB2, VKORC1, WNT3A, SOX9, PALLD, HADH, CNN1, SUCLA2, SLC4A3, SAA2, PFN1, COL4A1, SERPINA3, FTO, PIWIL1, CCL17, NR2F2,
PDE1C, PIEZO1, OAS2, ATP5F1B, YY1, SUCLG2, HSPA1A, NTSR1, CXCL5, PRKCB, TIMM50, KAT2A, ERBB3, TCF3, LTA, SIRPA, TRPM7, GNRH1, TNFRSF18, YARS2, PPP1R3A, IFIT3, PIWIL4, CBS, FMOD,
AARS1, RAF1, VEGFC, BCR, IRF5, MYZAP, STAT2, CD74, KCNJ6, ATAD3C, SMN1, LY86, E2F1, ENTPD1, CLCNKA, SIGMAR1, CUL3, LIMS1, KCNJ10, CD1D, FNDC5, MTPN, CTNNA1, ATG3, ACSL4,
RPS6KA1, OBSL1, PLAU, TIRAP, TRADD, NLRP1, ASPN, HLA-DRA, XIAP, LYRM4, COX7A1, CD47, CDKN1C, SLC6A6, RASA2, CCR6, CDK2, MYO5C, PTGS1, BTK, H2AC20, FADD, SDC4, SELPLG, NDUFS7,
ZFHX3, IGFBP3, IFITM3, TUFM, JPH3, ISCU, ENPEP, ETFB, YIPF1, PARVA, AHR, COQ7, NDUFA5, CISH, TCF15, TET2, SNAI1, SIRT4, LMO7, CITED4, GLRX, H2AC18, SOD3, NFE2, TRAT1,
CALCOCO2, AURKB, ATG16L1, PARL, GSK3A, TNFAIP3, OGA, TACO1, PPP1R12C, MAP2K5, KLF10, ADCY9, F7, PON1, METTL3, CCNL2, LGALS9, ANXA8, IRX3, GOLPH3, BAG1, TOP2A, NAA10, UQCRC1, CXCL13,
RET, SMN2, PPP1CC, CAMK2B, FTH1, UBE2I, TNFSF11, CD300C, CSRP2, SOX6, NKRF, RLN2, CCDC141, GATA1, ORAI1, UCN, POMGNT1, NFATC2, BTLA, IDH1, LTBP3, HAVCR1, PYCARD, SRSF1, SUMO2,
TFB1M, SYK, RAB5A, NFKBIZ, TNFSF13B, SVBP, COX5B, SLC35F1, CCL24, FRZB, ANXA1, GYG1, MORC3, CACNA1B, AMPD1, BRCA2, MERTK, TLCD4, ENO3, TNFRSF25, ACAA2, AKAP10, CAMK2A, PKD2, CTH,
HAND1, MOG, TIMM17A, VCAN, SFRP2, IL18BP, CCN1, HTR2A, RUNX1, ADAM10, HLA-DQA2, DIABLO, EPHX2, PLA2G2A, MTHFR, TNFRSF11B, TNFSF10, PKP3, LIPE, ATP6AP2, SCN7A, ADIPOR1, CTSG, RELB, MYO5A,
EGLN1, TSG101, VARS1, MBP, PDGFB, COL8A1, A2M, RAB11A, LRRC39, SRI, NOTCH3, TARDBP, NCF4, TRIM33, MEOX1, CAMKK2, ABCB1, ANXA6, RGS6, IL1R2, RRM1, APCS, PCBP2, S100B, MYO18B,
MEIS1, RGS2, LRP6, LATS2, OAS3, IL16, IARS2, MLIP, CELF2, S100A12, KCNK17, RTN4, HSPE1, DRD2, HMGCS2, BRD4, EPX, BOLA3, SDF4, STING1, EOMES, BCL6, CALU, TERT, KCNB2,
CP, RICTOR, KLF5, ANXA2, COL4A2, CRELD1, CD2, ASZ1, DDR2, KCNAB2, PIK3R1, ITIH4, ETFA, PAX3, TBP, PKD1, AIRE, RHO, CCNA2, IKBKE, WNT11, SLC25A5, CFB, PDHA1, HNRNPC,
HSPG2, PUS1, ALYREF, ABCC6, LMCD1, BIRC5, TPO, SELENOP, SAMHD1, RBPJ, ITGA5, AKR1B1, PRSS57, MBL2, NDUFS6, VIM, NUBP2, RB1CC1, TRMT5, CFAP410, TNFRSF12A, CCL21, FASTKD2, GMPPB, EHHADH,
CREBBP, PSMB9, MAPKAPK2, COX11, NUBPL, CDK4, JARID2, IRS2, BACE1, CYP2B6, ITLN1, CYP2J2, LARS2, CTNND1, KCNJ16, RSAD2, AVPR2, SLCO1B1, FBLN2, IRF8, ABCG1, TRAF3, DNMT3B, KARS1, SYNE3
